Gene set: uterine leiomyoma cell
Species: Homo sapiens
Database: Harmonizome dataset TISSUES Text-mining Tissue Protein Expression Evidence Scores
Description: A benign tumor of the smooth muscle fibers of the uterus. (BRENDA Tissue and Enzyme Source Ontology, BTO_0002695)
Set type: tissue
Association: protein-tissue associations from automated text-mining of biomedical literature
Measurement: association by text-mining

Genes (72):
PGR, NFE2L1, BCL2, SLC7A8, COL4A6, PCNA, KLF11, ESR1, IGF1, MAP2K6, TGFB3, MYBL1, CCNG1, TRPM6, COL4A5, DNTT, PPP1R15A, BSG, CTNNBIP1, TSC2, SPHK2, EDN1, RB1, CDK2, EGR2,
AK6, HDAC6, TRPM7, COMT, SLC3A2, S1PR2, TRPC4, RHAG, ENPP2, CASP3, MSLN, FOXA1, ADM, EDNRA, CAV2, MAP2K3, PSEN2, PLIN2, CEBPB, GNRH1, TRPC1, SPHK1, MAPK3, DNER, SLPI,
MYH11, ATF4, TRPC3, MTOR, BIRC5, PPARG, TYRO3, CDKN1A, GRB2, HPSE, ABCC1, SMAD3, TRPC6, PTGS2, IFNB1, TP53, HMGA2, MAPK14, HDAC9, STAT1, COL2A1, MYF5
